Organism: Rattus norvegicus
Source: Rat Genome Database disease ontology annotations
Evidence codes: ISO sequence orthology

Genes annotated directly (1):
- Hspb1 (heat shock protein family B (small) member 1): ISO from CTD; ISO from OMIM; ISO from ClinVar PMID:15122254

Disease: Charcot-Marie-Tooth disease axonal type 2F
A Charcot-Marie-Tooth disease type 2 that has material basis in mutation in the gene encoding heat-shock 27-kD protein-1 (HSPB1).
Identifier: DOID:0110163
Synonyms: autosomal dominant Charcot-Marie-Tooth disease type 2F; Charcot-Marie-Tooth disease, neuronal, type 2F; Charcot-Marie-Tooth disease type 2F; Charcot-Marie-Tooth neuronal type 2F; Charcot-Marie-Tooth neuropathy, type 2F; CMT 2F
Parent terms: is a Charcot-Marie-Tooth disease type 2; is a autosomal dominant disease
